PMC4407272-elife06857s002.xlsx-Hermes BRG1-MITF ComUp-List-Ensembl Gene Id MITF
Homo sapiens, Enrichr library Rummagene transcription factors

Study: PMC4407272
Set type: gene sets mined from supplementary tables of open-access papers
Resource: https://rummagene.com/

Genes (208):
SETBP1, ZNF606, SAMD11, PTPRZ1, HSPB3, RUNX1T1, KCNN4, FOXO1, ATG4D, LINGO2, INHBB, FNDC1, PLAGL1, DHRS3, FGFR3, NPAS3, HIC1, MED19, PLCD3, ABHD2, AKR1B10, SV2C, TMEM178B, BTG1, GRIA3,
NTN4, VSTM2L, CREB3L2, PLB1, APBB1IP, HSPB7, NEGR1, NTM, TGFBI, PRRT1, MYPN, RBP7, CPNE4, TLR2, PCSK1, CEBPD, FOXP4, HSD17B10, GAD1, B4GALT4, CCDC122, NGFR, GBP2, CSRP2, IL6,
PTPRN, SLC22A3, CYP1B1, EFEMP1, EPS8L2, ID1, RBKS, NKX3-1, HCN2, TRAF1, NNMT, SNX15, PMEPA1, MAPRE3, DYNLRB1, DGAT2, SPINT1, RAB27B, STC1, GXYLT2, OLFML2A, NR4A2, RASGEF1C, TMEM200C, GSAP,
PRDM13, ADGRD1, NRCAM, KCNF1, TCAP, CDH11, ZNF852, SMOC1, PIERCE2, GINS3, RAI2, SLCO5A1, SERTAD4, KATNAL1, ANPEP, SCARA5, GBP3, DNAI4, NEFM, PDGFRA, PTGS2, TOX, CXCL14, ZKSCAN7, COL1A2,
BCL3, EFNA1, CD109, FOXQ1, SLC7A11, AKR1B15, TMEM158, INHBA, CNR1, COL8A1, ECE2, SPATA17, TNFRSF12A, TFAP2C, CBX6, KLHDC3, TMEM74B, GRIN1, IKZF2, LRRC43, DDR1, DTX3, STMN2, HS3ST3B1, INA,
DPM3, KDM7A, PSPN, NOVA2, ANGPTL4, LYPD5, GLIS1, PTGER3, FAM181B, MAP6, LRATD2, SECTM1, IQCN, SPACA9, MMP25, JPH1, NPTX1, ADGRL2, SEMA3C, VEGFC, GJD2, MRC2, EHD2, THBS1, TMEM200A,
KCNMA1, GBP1, ZYX, EBF4, ASPA, CCDC170, DDA1, FAM131C, PTPRO, DMTN, CFAP99, SLC27A2, FBXO36, NEBL, GABBR2, PTHLH, TPM1, CCN3, DKK1, GLI3, MYO1G, FST, KLF9, DYNLT2B, SORBS2,
DBNDD1, ID3, POU4F1, DLX2, CCDC68, TMED4, SOX17, DDX25, TMEM108, KLK14, TCERG1L, FGF7, GREM1, SAMD5, FSCN1, ATP8B4, MAP1A, ADCY8, FLRT1, TACR1, FURIN, MAP3K7CL, BDNF, NKIRAS2, SLC22A5,
FOXL2, UBE2QL1, HOXC12, ANKRD52, CABCOCO1, CAVIN3, NTNG2, SLC16A3
